Organism: Mus musculus
Source: miEAA, miRPathDB GO Molecular function mature

microRNAs (2):
mmu-miR-713, mmu-let-7a-5p

microRNA set: enhancer binding
